Organism: Arabidopsis thaliana
Source: Gene Ontology annotations
Aspect: cellular component
Evidence codes: IBA biological aspect of ancestor; IPI physical interaction

Genes annotated directly (2):
- AT5G58450 (Tetratricopeptide repeat (TPR)-like superfamily protein): is active in, IPI with AT1G03150 PMID:31744933 | part of, IBA
- AT1G03150 (Acyl-CoA N-acyltransferases (NAT) superfamily protein): is active in, IPI with AT5G58450 PMID:31744933 | part of, IBA

GO term: NatB complex
A conserved complex that catalyzes the transfer of an acetyl group to the N-terminal residue of a protein acceptor molecule that has a Met-Glu, Met-Asp, Met-Asn, or Met-Met N-terminus. In Saccharomyces the complex includes Nat3p and Mdm20p.
Identifier: GO:0031416
Synonyms: N-terminal acetyltransferase B complex
Parent terms: is a N-terminal protein acetyltransferase complex
